MAEA (Homo sapiens): relations recorded in curated interaction databases

MAEA interacts with ACTA1 (BioGRID) [PMID 33961781]; ADAMTS1 (BioGRID) [PMID 33961781]; ARHGAP22 (BioGRID) [PMID 33961781]; ARMC8 (IntAct/BioGRID) [PMID 27173435, 29911972, 33961781, 34647674]; AURKB (IntAct/BioGRID) [PMID 31586073, 32707033]; AXIN1 (IntAct) [PMID 17510365]; BACH2 (BioGRID) [PMID 33961781]; BMP1 (IntAct/BioGRID) [PMID 28514442, 33961781]; C6orf15 (BioGRID) [PMID 33961781]; CALR3 (BioGRID) [PMID 33961781]; CBFA2T3 (BioGRID) [PMID 33961781]; CCDC120 (IntAct/BioGRID) [PMID 28514442, 33961781]; CCDC51 (IntAct/BioGRID) [PMID 27173435]; CDK5RAP1 (BioGRID) [PMID 33961781]; CHMP4B (BioGRID) [PMID 31586073]; CHRDL2 (BioGRID) [PMID 33961781]; CLIP1 (BioGRID) [PMID 22863883]; COQ4 (BioGRID) [PMID 33961781]; CORO2A (BioGRID) [PMID 33961781]; CRIPTO (IntAct/BioGRID) [PMID 26186194, 28514442, 33961781]; CST8 (BioGRID) [PMID 33961781]; CTNNB1 (BioGRID) [PMID 33184430]; CTSG (BioGRID) [PMID 33961781]; CUL3 (BioGRID) [PMID 35563538]; DDX17 (BioGRID) [PMID 33961781].
MAEA interacts with DDX5 (IntAct/BioGRID) [PMID 27173435]; DDX50 (BioGRID) [PMID 33961781]; DUSP6 (BioGRID) [PMID 33961781]; DVL2 (BioGRID) [PMID 36398662]; E2F1 (BIND) [PMID 12808131]; EBI3 (BioGRID) [PMID 33961781]; ECT2 (BioGRID) [PMID 31586073]; EFHC2 (IntAct/BioGRID) [PMID 27173435]; EGLN3 (BioGRID) [PMID 26972000]; ELOA2 (BioGRID) [PMID 33961781]; EMILIN3 (BioGRID) [PMID 33961781]; FAS (BioGRID) [PMID 34917906]; FLOT1 (BioGRID) [PMID 22939629]; FMR1 (IntAct) [PMID 31413325]; GCG (BioGRID) [PMID 33961781]; GCH1 (IntAct/BioGRID) [PMID 30833792]; GDF15 (BioGRID) [PMID 33961781]; GDNF (IntAct/BioGRID) [PMID 26186194, 28514442, 33961781]; GID4 (IntAct/BioGRID) [PMID 27173435, 29911972]; GID8 (IntAct/BioGRID) [PMID 17467196, 27173435, 29911972, 33961781]; GLIPR1L2 (IntAct/BioGRID) [PMID 26186194, 28514442, 33961781]; GNLY (BioGRID) [PMID 33961781]; GPS2 (BioGRID) [PMID 26186194, 33961781]; GPT (BioGRID) [PMID 33961781]; GREM2 (BioGRID) [PMID 33961781].
MAEA interacts with GRK5 (BioGRID) [PMID 22952844]; GSK3A (IntAct/BioGRID) [PMID 30824926]; HAPLN3 (BioGRID) [PMID 33961781]; HBP1 (BioGRID) [PMID 29911972]; HIF1AN (IntAct/BioGRID) [PMID 26972000]; HLA-DPB1 (BioGRID) [PMID 33961781]; HNRNPL (BioGRID) [PMID 28611215]; HTRA2 (IntAct/BioGRID) [PMID 27173435]; HTRA3 (BioGRID) [PMID 33961781]; IKZF1 (BioGRID) [PMID 33961781]; IL17F (BioGRID) [PMID 33961781]; INSL6 (IntAct/BioGRID) [PMID 28514442, 33961781]; INSYN1 (BioGRID) [PMID 33961781]; JPH4 (IntAct/BioGRID) [PMID 28514442, 33961781]; KCTD6 (BioGRID) [PMID 33961781]; KIF20A (BioGRID) [PMID 31586073]; KRBA1 (BioGRID) [PMID 33961781]; LCA5 (BioGRID) [PMID 33961781]; LECT2 (BioGRID) [PMID 33961781]; LILRB4 (BioGRID) [PMID 33961781]; LRRK2 (IntAct) [PMID 31046837]; LY6H (BioGRID) [PMID 33961781]; LYPD1 (BioGRID) [PMID 33961781]; MAX (BIND) [PMID 12808131]; MKLN1 (IntAct/BioGRID) [PMID 17467196, 27173435, 29911972].
MAEA interacts with MMP13 (BioGRID) [PMID 33961781]; MMP7 (BioGRID) [PMID 26186194, 33961781]; MPO (BioGRID) [PMID 33961781]; MRM2 (BioGRID) [PMID 33961781]; MRPL18 (BioGRID) [PMID 33961781]; MRPL38 (IntAct/BioGRID) [PMID 28514442, 33961781]; MRPL4 (IntAct/BioGRID) [PMID 26186194, 28514442, 33961781]; MRPS24 (BioGRID) [PMID 33961781]; MYC (BIND) [PMID 12808131]; MYOC (BioGRID/HPRD) [PMID 16289162]; NAPA (IntAct/BioGRID) [PMID 30833792]; NCKAP5 (BioGRID) [PMID 33961781]; NDUFS6 (BioGRID) [PMID 33961781]; NEU4 (BioGRID) [PMID 33961781]; NMB (BioGRID) [PMID 33961781]; OBSL1 (BioGRID) [PMID 31343991]; PDGFD (IntAct/BioGRID) [PMID 28514442, 33961781]; PIGT (IntAct/BioGRID) [PMID 28514442, 33961781]; PMCH (BioGRID) [PMID 33961781]; POTEI (BioGRID) [PMID 33961781]; PRC1 (BioGRID) [PMID 31586073]; PRG2 (IntAct/BioGRID) [PMID 26186194, 28514442, 33961781]; PRG3 (IntAct/BioGRID) [PMID 28514442, 33961781]; PRICKLE3 (IntAct/BioGRID) [PMID 28514442, 33961781]; PRKN (BioGRID) [PMID 35256949, 35509820].
MAEA interacts with PRMT1 (BioGRID) [PMID 34728620]; PTPN14 (BioGRID) [PMID 27432908]; PTPN21 (BioGRID) [PMID 28675297]; RAB8A (IntAct/BioGRID) [PMID 27173435]; RAF1 (BioGRID) [PMID 30795516]; RANBP10 (IntAct/BioGRID) [PMID 27173435, 29911972, 35271311]; RANBP9 (IntAct/BioGRID) [PMID 17467196, 26344197, 27173435, 29911972, 30795516, 31285494 and 4 more]; RECQL4 (BioGRID) [PMID 29229926]; RIGI (BioGRID) [PMID 32513696]; RMND5A (IntAct/BioGRID) [PMID 17467196, 26186194, 27173435, 28514442, 29911972, 33184430 and 1 more]; RMND5B (IntAct/BioGRID) [PMID 27173435]; S100A10 (IntAct/BioGRID) [PMID 30021884]; SFRP2 (BioGRID) [PMID 26186194, 33961781]; SKI (BioGRID) [PMID 33961781]; SLCO1A2 (BioGRID) [PMID 28514442, 33961781]; SOX2 (IntAct/BioGRID) [PMID 23667531]; SPAG11A (BioGRID) [PMID 33961781]; SPINK7 (BioGRID) [PMID 33961781]; SPON1 (BioGRID) [PMID 33961781]; SUCLA2 (BioGRID) [PMID 33961781]; TAF1 (BIND) [PMID 12808131]; TCEAL9 (BioGRID) [PMID 33961781]; TEFM (BioGRID) [PMID 33961781]; TIGD5 (IntAct/BioGRID) [PMID 28514442, 33961781]; TLE1 (BioGRID) [PMID 33961781].
MAEA interacts with TLE4 (BioGRID) [PMID 33961781]; TMEM70 (IntAct/BioGRID) [PMID 28514442, 33961781]; TNNT1 (BioGRID) [PMID 33961781]; TNNT3 (BioGRID) [PMID 33961781]; TOP3B (BioGRID) [PMID 35748872]; TP53 (IntAct) [PMID 22653443]; TRIM14 (BioGRID) [PMID 29053956]; TRIM28 (BioGRID) [PMID 32068487]; TRIM37 (BioGRID) [PMID 32908313]; TRIM67 (BioGRID) [PMID 36215168]; TULP3 (BioGRID) [PMID 33187986]; UBC (BioGRID) [PMID 16196087]; UBE2D3 (BioGRID) [PMID 29911972]; UBE2H (BioGRID) [PMID 29911972]; UBE2R2 (BioGRID) [PMID 29911972]; UCK2 (BioGRID) [PMID 33961781]; WDR26 (IntAct/BioGRID) [PMID 27173435, 29911972, 31285494]; WNK1 (BioGRID) [PMID 33184430]; WNK4 (BioGRID) [PMID 33184430]; WNT10A (BioGRID) [PMID 33961781]; WWC1 (BioGRID) [PMID 28720576]; YPEL5 (IntAct/BioGRID) [PMID 24981860, 26496610, 27173435, 29911972]; ZG16B (BioGRID) [PMID 33961781].
MAEA is in a complex with ARMC8 (IntAct/CORUM) [PMID 14681455, 17467196, 33905682, 35682545]; GID4 (IntAct) [PMID 14681455, 33905682, 35682545]; GID8 (IntAct) [PMID 14681455, 33905682, 35682545]; MKLN1 (IntAct/CORUM) [PMID 14681455, 17467196, 33905682, 35682545]; RANBP10 (IntAct) [PMID 14681455, 33905682, 35682545]; RANBP9 (IntAct/CORUM) [PMID 14681455, 17467196, 33905682, 35682545]; RMND5A (IntAct/CORUM) [PMID 14681455, 17467196, 33905682, 35682545]; RMND5B (IntAct) [PMID 14681455, 33905682, 35682545]; WDR26 (IntAct) [PMID 14681455, 33905682, 35682545]; YPEL5 (IntAct) [PMID 14681455, 33905682, 35682545].